Organism: Rattus norvegicus
Source: Gene Ontology annotations
Aspect: biological process
Evidence codes: IBA biological aspect of ancestor; IEA electronic annotation; ISO sequence orthology; ISS sequence or structural similarity

Genes annotated directly (11):
- Igf2bp3 (insulin-like growth factor 2 mRNA binding protein 3): involved in, IBA; IEA; ISO
- Ybx1 (Y box binding protein 1): involved in, ISS; ISO
- Igf2bp2 (insulin-like growth factor 2 mRNA binding protein 2): involved in, IBA; IEA; ISO
- Syncrip (synaptotagmin binding, cytoplasmic RNA interacting protein): involved in, IBA; ISO
- Hnrnpd (heterogeneous nuclear ribonucleoprotein D): involved in, IEA; ISO
- Dhx9 (DExH-box helicase 9): involved in, IEA; ISO
- Csde1 (cold shock domain containing E1): involved in, IBA; ISO
- Igf2bp1 (insulin-like growth factor 2 mRNA binding protein 1): involved in, ISS; IBA; IEA; ISO
- Hnrnpu (heterogeneous nuclear ribonucleoprotein U): involved in, ISO
- Pabpc1 (poly(A) binding protein, cytoplasmic 1): involved in, ISO
- Paip1 (poly(A) binding protein interacting protein 1): involved in, IEA; ISO

GO term: CRD-mediated mRNA stabilization
An mRNA stabilization process in which one or more RNA-binding proteins associate with a sequence in the open reading frame called the coding region instability determinant (CRD).
Identifier: GO:0070934
Synonyms: coding region determinant-mediated mRNA stabilization
Parent terms: is a mRNA stabilization
